Cell type: Plasma cells, Skin
Species: Homo sapiens
Database: singleCellBase
Papers: Clonal replacement of tumor-specific T cells following PD-1 blockade
Tissue: Skin

Markers, PMID 31359002 (2):
IGKC, SLAMF7
